Organism: Drosophila melanogaster
Source: Gene Ontology annotations
Aspect: molecular function
Evidence codes: IBA biological aspect of ancestor; IDA direct assay; IEA electronic annotation; IMP mutant phenotype; ISS sequence or structural similarity

Genes annotated directly (3):
- Pgm1 (Phosphoglucose mutase 1): enables, IDA PMID:11560897; IMP PMID:17159148; IDA PMID:2943269; IEA; 2 more
- Pgm2a: enables, ISS
- Pgm2b: enables, ISS

GO term: phosphoglucomutase activity
Catalysis of the reaction: alpha-D-glucose 1-phosphate = alpha-D-glucose 6-phosphate.
Identifier: GO:0004614
Parent terms: is a intramolecular phosphotransferase activity
